increased susceptibility to induced muscular atrophy
Mus musculus, Mouse Genome Informatics, Mammalian Phenotype annotations of single-gene genotypes

greater than expected wasting of muscle tissue after experimental manipulation (starvation, neurectomy, immobilization, etc)

Identifier: MP:0004065
Synonyms: decreased resistance to induced muscular atrophy
Parent terms: is a muscular atrophy

Genes whose perturbation gives this phenotype (2):
- Cth (cystathionine gamma lyase): Cth<tm1Iish>/Cth<tm1Iish> PMID:20566639
- Eif3f (eukaryotic translation initiation factor 3, subunit F): Eif3f<tm1(KOMP)Vlcg>/Eif3f<+> PMID:31026345
